Organism: Mus musculus
Source: CellMarker 2.0
Tissue: Small intestine
Condition: normal

Marker genes (84):
- Agr2 (anterior gradient 2): single-cell sequencing (PMID 29144463)
- Arf4 (ARF GTPase 4): single-cell sequencing (PMID 29144463)
- Atoh1 (atonal bHLH transcription factor 1): single-cell sequencing (PMID 29144463)
- AW112010 (expressed sequence AW112010): single-cell sequencing (PMID 29144463)
- Bace2 (beta-site APP-cleaving enzyme 2): single-cell sequencing (PMID 29144463)
- Bcas1 (brain enriched myelin associated protein 1): single-cell sequencing (PMID 29144463)
- C1galt1c1 (C1GALT1-specific chaperone 1): single-cell sequencing (PMID 29144463)
- Calr (calreticulin): single-cell sequencing (PMID 29144463)
- Capn9 (calpain 9): single-cell sequencing (PMID 29144463)
- Ccl9 (C-C motif chemokine ligand 9): single-cell sequencing (PMID 29144463)
- Clca1 (chloride channel accessory 1): single-cell sequencing (PMID 29144463)
- Cmpk1 (cytidine/uridine monophosphate kinase 1): single-cell sequencing (PMID 29144463)
- Cmtm7 (CKLF-like MARVEL transmembrane domain containing 7): single-cell sequencing (PMID 29144463)
- Creb3l1 (cAMP responsive element binding protein 3-like 1): single-cell sequencing (PMID 29144463)
- Creb3l4 (cAMP responsive element binding protein 3-like 4): single-cell sequencing (PMID 29144463)
- Creld2 (cysteine-rich with EGF-like domains 2): single-cell sequencing (PMID 29144463)
- Dap (death-associated protein): single-cell sequencing (PMID 29144463)
- Ddost (dolichyl-di-phosphooligosaccharide-protein glycotransferase): single-cell sequencing (PMID 29144463)
- Dnajc10 (DnaJ heat shock protein family (Hsp40) member C10): single-cell sequencing (PMID 29144463)
- Ergic1 (endoplasmic reticulum-golgi intermediate compartment 1): single-cell sequencing (PMID 29144463)
- Erln (endoregulin): single-cell sequencing (PMID 29144463)
- Ern2 (endoplasmic reticulum to nucleus signalling 2): single-cell sequencing (PMID 29144463)
- Fam3d (FAM3 metabolism regulating signaling molecule D): reported as Oit1; single-cell sequencing (PMID 29144463)
- Fcgbp (Fc fragment of IgG binding protein): single-cell sequencing (PMID 29144463)
- Fkbp11 (FK506 binding protein 11): single-cell sequencing (PMID 29144463)
- Foxa3 (forkhead box A3): single-cell sequencing (PMID 29144463)
- Gale (galactose-4-epimerase, UDP): single-cell sequencing (PMID 29144463)
- Galnt12 (polypeptide N-acetylgalactosaminyltransferase 12): single-cell sequencing (PMID 29144463)
- Galnt7 (polypeptide N-acetylgalactosaminyltransferase 7): single-cell sequencing (PMID 29144463)
- Gcnt3 (glucosaminyl (N-acetyl) transferase 3, mucin type): single-cell sequencing (PMID 29144463)
- Gfus (GDP-L-fucose synthase): reported as Tsta3; single-cell sequencing (PMID 29144463)
- Guca2a (guanylate cyclase activator 2a (guanylin)): single-cell sequencing (PMID 29144463)
- Guk1 (guanylate kinase 1): single-cell sequencing (PMID 29144463)
- Hgfac (hepatocyte growth factor activator): single-cell sequencing (PMID 29144463)
- Hpd (4-hydroxyphenylpyruvic acid dioxygenase): single-cell sequencing (PMID 29144463)
- Kdelr2 (KDEL (Lys-Asp-Glu-Leu) endoplasmic reticulum protein retention receptor 2): single-cell sequencing (PMID 29144463)
- Kdelr3 (KDEL (Lys-Asp-Glu-Leu) endoplasmic reticulum protein retention receptor 3): single-cell sequencing (PMID 29144463)
- Klf4 (Kruppel-like transcription factor 4 (gut)): single-cell sequencing (PMID 29144463)
- Klk1 (kallikrein 1): single-cell sequencing (PMID 29144463)
- Krtcap2 (keratinocyte associated protein 2): single-cell sequencing (PMID 29144463)
- Lrrc26 (leucine rich repeat containing 26): single-cell sequencing (PMID 29144463)
- Manf (mesencephalic astrocyte-derived neurotrophic factor): single-cell sequencing (PMID 29144463)
- Muc2 (mucin 2): experiment (PMID 31668390); single-cell sequencing (PMID 29144463)
- Nans (N-acetylneuraminic acid synthase (sialic acid synthase)): single-cell sequencing (PMID 29144463)
- Ostc (oligosaccharyltransferase complex subunit (non-catalytic)): single-cell sequencing (PMID 29144463)
- Pdia3 (protein disulfide isomerase associated 3): single-cell sequencing (PMID 29144463)
- Pdia5 (protein disulfide isomerase associated 5): single-cell sequencing (PMID 29144463)
- Pdia6 (protein disulfide isomerase associated 6): single-cell sequencing (PMID 29144463)
- Pla2g10 (phospholipase A2, group X): single-cell sequencing (PMID 29144463)
- Qsox1 (quiescin Q6 sulfhydryl oxidase 1): single-cell sequencing (PMID 29144463)
- Ramp1 (receptor (calcitonin) activity modifying protein 1): single-cell sequencing (PMID 29144463)
- Rep15 (RAB15 effector protein): single-cell sequencing (PMID 29144463)
- S100a6 (S100 calcium binding protein A6 (calcyclin)): single-cell sequencing (PMID 29144463)
- Scin (scinderin): single-cell sequencing (PMID 29144463)
- Sdf2l1 (stromal cell-derived factor 2-like 1): single-cell sequencing (PMID 29144463)
- Sec61b (SEC61 translocon subunit beta): single-cell sequencing (PMID 29144463)
- Selenof (selenoprotein F): reported as Sep15; single-cell sequencing (PMID 29144463)
- Selenos (selenoprotein S): reported as Vimp; single-cell sequencing (PMID 29144463)
- Serp1 (stress-associated endoplasmic reticulum protein 1): single-cell sequencing (PMID 29144463)
- Sh3bgrl3 (SH3 domain binding glutamic acid-rich protein-like 3): single-cell sequencing (PMID 29144463)
- Slc12a8 (solute carrier family 12 (potassium/chloride transporters), member 8): single-cell sequencing (PMID 29144463)
- Slc50a1 (solute carrier family 50 (sugar transporter), member 1): single-cell sequencing (PMID 29144463)
- Smim14 (small integral membrane protein 14): single-cell sequencing (PMID 29144463)
- Spdef (SAM pointed domain containing ets transcription factor): single-cell sequencing (PMID 29144463)
- Spink4 (serine peptidase inhibitor, Kazal type 4): single-cell sequencing (PMID 29144463)
- Ssr2 (signal sequence receptor, beta): single-cell sequencing (PMID 29144463)
- Ssr4 (signal sequence receptor, delta): single-cell sequencing (PMID 29144463)
- Stard3nl (STARD3 N-terminal like): single-cell sequencing (PMID 29144463)
- Tff3 (trefoil factor 3, intestinal): experiment (PMID 31668390); single-cell sequencing (PMID 29144463)
- Tm9sf3 (transmembrane 9 superfamily member 3): single-cell sequencing (PMID 29144463)
- Tmed3 (transmembrane p24 trafficking protein 3): single-cell sequencing (PMID 29144463)
- Tmed9 (transmembrane p24 trafficking protein 9): single-cell sequencing (PMID 29144463)
- Tmsb10 (thymosin beta 10): single-cell sequencing (PMID 29144463)
- Tnfaip8 (tumor necrosis factor, alpha-induced protein 8): single-cell sequencing (PMID 29144463)
- Tpd52 (tumor protein D52): single-cell sequencing (PMID 29144463)
- Tpsg1 (tryptase gamma 1): single-cell sequencing (PMID 29144463)
- Tram1 (translocating chain-associating membrane protein 1): single-cell sequencing (PMID 29144463)
- Tspan13 (tetraspanin 13): single-cell sequencing (PMID 29144463)
- Ttc39a (tetratricopeptide repeat domain 39A): single-cell sequencing (PMID 29144463)
- Txndc5 (thioredoxin domain containing 5): single-cell sequencing (PMID 29144463)
- Uap1 (UDP-N-acetylglucosamine pyrophosphorylase 1): single-cell sequencing (PMID 29144463)
- Wars1 (tryptophanyl-tRNA synthetase1): single-cell sequencing (PMID 29144463)
- Xbp1 (X-box binding protein 1): single-cell sequencing (PMID 29144463)
- Zg16 (zymogen granule protein 16): single-cell sequencing (PMID 29144463)

Cell type: Goblet cell, Small intestine
Cell Ontology: CL:0000160
Papers: A single-cell survey of the small intestinal epithelium. Nature 2017 (PMID 29144463) | Rfx6 promotes the differentiation of peptide-secreting enteroendocrine cells while repressing genetic programs controlling serotonin production. Molecular metabolism 2019 (PMID 31668390)
